Edn1
Mus musculus, miEAA, NPInter mature

microRNAs (12):
mmu-miR-1902, mmu-miR-709, mmu-miR-1942, mmu-miR-1896, mmu-miR-1969, mmu-miR-431-3p, mmu-miR-187-3p, mmu-miR-124-3p, mmu-miR-31-3p, mmu-miR-693-3p, mmu-miR-1907, mmu-miR-877-3p
